Gene set: synapse assembly (GO:0007416)
Species: Drosophila melanogaster
Database: FlyEnrichr library GO Biological Process GeneRIF
Set type: genes linked to the term through PubMed papers that mention both

Genes (19):
Aplip1, cpx, fz2, GluRIIA, GlyRS, hpo, mts, Neto, Notum, Nrx-1, Pak, pix, Rbp, scrib, sdk, Strip, Syb, Tusp, wg
